ABC-type peptide antigen transporter activity (GO:0015433)
Homo sapiens, miEAA, GO Annotations indirect mature

microRNAs (47):
hsa-miR-100-5p hsa-miR-1246 hsa-miR-1248 hsa-miR-129-5p hsa-miR-1290 hsa-miR-1291 hsa-miR-1292-3p hsa-miR-1298-5p hsa-miR-18a-3p hsa-miR-21-5p hsa-miR-30a-5p hsa-miR-31-5p hsa-miR-3152-5p hsa-miR-3167 hsa-miR-324-3p hsa-miR-328-3p hsa-miR-338-3p hsa-miR-346 hsa-miR-4297 hsa-miR-4323 hsa-miR-4327 hsa-miR-4530 hsa-miR-4537 hsa-miR-4668-5p hsa-miR-4685-5p
hsa-miR-4690-3p hsa-miR-4740-3p hsa-miR-4774-3p hsa-miR-4778-3p hsa-miR-515-5p hsa-miR-519d-5p hsa-miR-519e-5p hsa-miR-5581-5p hsa-miR-5586-5p hsa-miR-561-3p hsa-miR-5685 hsa-miR-5690 hsa-miR-597-3p hsa-miR-646 hsa-miR-6499-3p hsa-miR-6775-3p hsa-miR-6837-5p hsa-miR-6840-3p hsa-miR-6851-3p hsa-miR-7-5p hsa-miR-744-5p hsa-miR-876-5p
